Organism: Homo sapiens
Source: ChEA3 tissue library, muscle
Content: genes co-expressed with the factor in samples of this tissue

Co-expressed genes (300):
EHD2 MAPK3 NAALADL1 TPP1 CALHM2 HGSNAT RARG LTBP3 PCOLCE RRAS PLBD2 ITM2B HEBP1 PML NLGN2 PDLIM2 STXBP1 SORBS3 NPR2 MINK1 MDGA1 CAMKK2 GRK5 SSH3 ENG
TNFRSF1A CYB5R3 TMEM256-PLSCR3 MTMR11 TIMP2 FAM20C LHFPL6 CYTH3 ADCY3 PHETA2 PCDHGA12 SLC45A1 C1RL PGRMC2 CLSTN1 FBLN5 SLC39A13 PIP5K1C ABHD14B LRP10 PIANP RUSC1 CAPZB LGALS3 MGAT1
SNX33 CEMIP MRGPRF PCGF2 HIC1 DIPK1A TNFSF12 PLPPR2 MAPK7 MUC1 AEBP1 RBCK1 CORO2B NUMBL RAB3IL1 RIN3 ZDHHC8 HDAC7 ARHGEF25 FAM167B AIDA SIGIRR PRRT1 ABHD4 OSMR
LDOC1 SYVN1 CERCAM TRAM2 NPDC1 RHOG RRAGC EPB41L2 CCDC80 PPM1M TMEM214 HLA-C ZYX IKBKG PRKCA AP3S1 RASSF1 RAB36 GSDMD NFASC EPAS1 GNL1 PDGFRB ZDHHC1 RAB13
SCAMP4 PODNL1 CYGB TBC1D20 CBLN3 CLIP3 NR2F1 TEX261 VAMP4 SERPING1 RAB5C SLC1A1 RNF24 TMEM198B GNA12 PTMS FCGRT SGCE NADK LTBR MAN2B1 BACE1 TGOLN2 PRSS12 DAP
SIPA1 MICALL2 RNPEP NHLRC4 G6PD RELA PLSCR4 MBTPS1 C1R FOXD2 CAMK2N1 SELENOM EFEMP2 MYD88 TAGLN2 TMEM130 GDPD3 AC145212.2 RPS6KA2 PODN CTSA GPR176 RRAGA NFATC4 COXFA4L2
TMEM184B GLIS2 CABLES1 RHOJ RTN3 SLC2A10 MMP17 C11orf24 HAUS7 TBC1D2B RECK F2R DAB2 MXD4 GPER1 CNRIP1 CBR1 SLC35B3 PRAF2 RNF26 TBX19 RP11-673E1.3 PEAR1 AK8 TRAM1
CTDSP1 THEM5 ZMYND15 SLC16A11 CD81 SCAMP2 LRRC32 ST6GALNAC6 COL6A2 ARSA EML3 TNFRSF14 SLC29A3 EMILIN1 CSTB TPBG C1S PLD2 ACVR1 TFE3 MXRA8 SHFL PCED1A PMM1 DNASE2
SLC35C1 IGFBP4 SLC16A13 CAVIN1 SLC10A3 ZBTB4 OLFML1 TSHZ3 ATN1 RAB14 DEGS1 ECM1 SMPD1 NAGLU SKI MAPK11 MAN2B2 PLP2 C22orf46P PEPD RGS10 PLXND1 FGFR1 CDC42EP4 BCL2L2
GPR137B TMEM115 TSKS ATF6B TRADD PRKCD SCPEP1 MTX1 MARVELD1 GRINA IFNAR1 KDSR ABHD15 CLEC11A COL6A1 TBC1D9B ELF4 ZFP36L2 WIPI2 UNC119B RPL28 ITGB1BP1 RGS7 SHROOM1 F2RL2
IDUA COPZ2 ARHGAP17 TRPV4 SLC35B2 PCDHGA4 UBE2CP2 IRAG1 HLX TMEM43 MMP2 CTD-2021A8.3 HHEX CNOT12 RHBDF1 TP53I11 NR1H3 TTC7A CYS1 GINM1 AC234582.1 C17orf100 PABPC1P4 LARP6 ALAD
TMEM230 ARL2BP LITAF FBXL9P COL1A2 AC093162.5 ARHGAP20 GRN RAB7A HPS1 CRTAP BET1L ADRA1D ACD ARHGDIA ANXA4 CREBL2 ENTREP3 FOXD1 STARD5 PTPN18 ARHGEF1 POFUT2 NKX6-1 SLC25A43

Transcription factor: NR2F2 (nuclear receptor subfamily 2 group F member 2)
